DNA-directed DNA polymerase activity
Mus musculus, miEAA, miRPathDB GO Molecular function mature

microRNAs (3):
mmu-miR-1a-3p, mmu-miR-206-3p, mmu-miR-222-3p
